# Nuclear outer membrane

Organism: Homo sapiens
Source: Enrichr library Jensen COMPARTMENTS
Set type: proteins located in a subcellular compartment
Resource: http://compartments.jensenlab.org/

Genes (23):
RETSAT SYNE2 SYNE4 NXNL1 NAV3 SYNE3 DHCR7 TMEM109 CPTP KASH5 SNCA PSEN1 SIGMAR1 ITPR3 NUTF2 GUCY2D BOK GHRHR DMPK EMD LTC4S LRPPRC GUCY2F
